nucleobase transport
Aspergillus nidulans FGSC A4, Gene Ontology annotations

The directed movement of a nucleobase, any nitrogenous base that is a constituent of a nucleoside, nucleotide, or nucleic acid, into, out of or within a cell, or between cells, by means of some agent such as a transporter or pore.

Identifier: GO:0015851
Synonyms: nucleobase transmembrane transport
Parent terms: is a nitrogen compound transport
Child terms with annotated genes: purine nucleobase transport (4); pyrimidine nucleobase transport (2)
Aspect: biological process
Evidence codes: IEA electronic annotation

Genes annotated directly: involved in, IEA (5):
fcyB, ANIA_04526, ANIA_02053, ANIA_07967, ANIA_01186

Further genes annotated to more specific terms (5):
- ANIA_00660 (protein furA)
- ANIA_04152 (nucleobase-cation-symport-1-like protein furB)
- azgA (protein azgA)
- uapA
- uapC
